Organism: Homo sapiens
Source: Harmonizome dataset GeneRIF Biological Term Annotations
Set type: biological term
Association: gene-biological term associations from literature-supported statements describing functions of genes
Measurement: association by literature curation

Genes (10):
- APCS (amyloid P component, serum)
- CDH3 (cadherin 3)
- FN1 (fibronectin 1)
- ITGA4 (integrin subunit alpha 4)
- ITGA6 (integrin subunit alpha 6)
- SRY (sex determining region Y)
- TP53 (tumor protein p53)
- TP63 (tumor protein p63)
- WNT3 (Wnt family member 3)
- WT1 (WT1 transcription factor)

Gene list: ridge
